OPTC (Homo sapiens): relations recorded in curated interaction databases

OPTC interacts with AKAP1 (BioGRID) [PMID 33961781]; B4GALT5 (BioGRID) [PMID 33961781]; B4GALT6 (BioGRID) [PMID 33961781]; CRK (IntAct) [PMID 17474147]; GAL (BioGRID) [PMID 33961781]; HBA1 (BioGRID) [PMID 33961781]; HBA2 (BioGRID) [PMID 33961781]; HTRA1 (BioGRID) [PMID 33961781]; ITIH2 (BioGRID) [PMID 33961781]; MYO18A (BioGRID) [PMID 33961781]; OPTN (HPRD) [PMID 11641609]; PTPRF (BioGRID) [PMID 33961781]; PTPRS (BioGRID) [PMID 33961781]; SLU7 (BioGRID) [PMID 33961781]; TCAF2 (BioGRID) [PMID 33961781]; THBS1 (BioGRID) [PMID 33961781]; TYK2 (BioGRID) [PMID 33961781].